microRNA set: satellite cell activation involved in skeletal muscle regeneration (GO:0014901)
Species: Rattus norvegicus
Database: miEAA, GO Annotations indirect mature

microRNAs (2):
- rno-miR-145-5p
- rno-miR-31a-5p
